# Charcot-Marie-Tooth disease type 2B2

Organism: Homo sapiens
Source: Orphanet rare diseases and associated genes

Charcot-Marie-Tooth disease, type 2B2 (CMT2B2, also referred to as CMT4C3) is an axonal CMT peripheral sensorimotor polyneuropathy that has been described in a large consanguineous Costa Rican family of Spanish ancestry.

Associated genes (1):
- PNKP (polynucleotide kinase 3'-phosphatase): disease-causing germline mutation(s), PMID:30039206

Identifier: ORPHA:101101
Parent terms: is a Autosomal recessive axonal hereditary motor and sensory neuropathy
